Gene list: CHRNE
Species: Homo sapiens
Database: Harmonizome dataset Pathway Commons Protein-Protein Interactions
Description: cholinergic receptor, nicotinic, epsilon (muscle). Acetylcholine receptors at mature mammalian neuromuscular junctions are pentameric protein complexes composed of four subunits in the ratio of two alpha subunits to one beta, one epsilon, and one delta subunit. The acetylcholine receptor changes subunit composition shortly after birth when the epsilon subunit replaces the gamma subunit seen in embryonic receptors. Mutations in the epsilon subunit are associated with congenital myasthenic syndrome. [provided by RefSeq, Sep 2009] (NCBI Entrez Gene Database, 1145)
Link: http://www.ncbi.nlm.nih.gov/gene/1145
Set type: interacting protein
Association: protein-protein associations from low-throughput or high-throughput protein-protein interaction data
Measurement: association by data aggregation

Genes (1):
CHRNA1
